Organism: Rattus norvegicus
Source: Rat Genome Database disease ontology annotations
Evidence codes: ISO sequence orthology

Genes annotated directly (1):
- Cdkn1b (cyclin-dependent kinase inhibitor 1B): ISO from CTD; ISO from OMIM; ISO from ClinVar PMID:10903892

Disease: multiple endocrine neoplasia type 4
A multiple endocrine neoplasia that is characterized by hyperparathyroidism and multiple endocrine tumors and that has material basis in mutations in the CDKN1B gene on chromosome 12p13 resulting in a reduction in the amount of functional p27 tumor suppressor protein which allows cells to grow and divide unchecked.
Identifier: DOID:0080137
Synonyms: MEN4; multiple endocrine neoplasia, type IV
Parent terms: is a autosomal dominant disease; is a multiple endocrine neoplasia
